Organism: Homo sapiens
Source: Enrichr library huMAP
Set type: proteins that physically interact with the named protein or belong to its complex
Resource: http://proteincomplexes.org/

Genes (23):
MRPL34, MRPL19, MRPL13, MRPL53, MRPL10, MRPL58, MRPL50, MRPL9, MRPL32, MRPL2, MRPL21, MRPS18A, MRPL3, MRPL30, MTERF3, MRPL47, MRPL4, MRPL38, MRPL28, MRPL43, MRPL22, MRPL12, MRPL48

Gene set: MRPL14
